RAB5C (Homo sapiens): relations recorded in MSigDB transcription factor motif sets

RAB5C has its expression controlled by E4F1; ELK1; GABPA; GABPB2; HNF4A; ITGAL; LEF1; MAZ; NF1; NR1H4; PAX4; PDX1; RXRA; SMAD1; SPI1; TFAP2A.